Multiple Sclerosis, Acute Fulminating
Homo sapiens, DisGeNET, all sources

UMLS: C0751324
Class: Disease or Syndrome

Score 0.3 or more (45):
APOE, BCHE, CASP1, CBLB, CD6, CD40, CD58, CNR1, GC, HLA-DPB1, HLA-DQB1, HLA-DRA, HLA-DRB1, ICAM1, IRF8, IFNB1, IFNG, RBPJ, IL1B, IL1RN, IL2RA, IL7, IL7R, IL10, IL12A,
IL17A, KCNJ10, MCAM, CLDN11, P2RX7, PDCD1, POMC, NECTIN2, SELE, SLC11A1, STAT4, TNFAIP3, TNFRSF1A, TYK2, VCAM1, VDR, TNFSF14, KIF1B, CLEC16A, NLRP3
